Set: PMC8454054-13059 2021 2489 MOESM11 ESM.txt--HNF4G HNF4G
Species: Homo sapiens
Database: Enrichr library Rummagene transcription factors
Study: PMC8454054
Set type: gene sets mined from supplementary tables of open-access papers
Resource: https://rummagene.com/

Genes (16):
- CHKA (choline kinase alpha)
- ESRP2 (epithelial splicing regulatory protein 2)
- F2 (coagulation factor II, thrombin)
- FURIN (furin, paired basic amino acid cleaving enzyme)
- GLYCTK (glycerate kinase)
- HNF1A (HNF1 homeobox A)
- HNF4A (hepatocyte nuclear factor 4 alpha)
- HNF4G (hepatocyte nuclear factor 4 gamma)
- IGFBP4 (insulin like growth factor binding protein 4)
- NR5A2 (nuclear receptor subfamily 5 group A member 2)
- OAF (out at first homolog)
- PLA2G12B (phospholipase A2 group XIIB)
- SLC16A12 (solute carrier family 16 member 12)
- SLC22A7 (solute carrier family 22 member 7)
- TMEM220 (transmembrane protein 220)
- TRIM25 (tripartite motif containing 25)
